Organism: Mus musculus
Source: miEAA, miRTarBase mature

microRNAs (3):
- mmu-miR-362-5p
- mmu-miR-30e-5p
- mmu-miR-9-5p

microRNA set: Pank3
